EDARAVONE
Homo sapiens, DGIdb

Targets (5):
- ALDH1A1 (aldehyde dehydrogenase 1 family member A1): DTC
- BCL2 (BCL2 apoptosis regulator): TTD
- CYP1A2 (cytochrome P450 family 1 subfamily A member 2): DTC
- CYP3A4 (cytochrome P450 family 3 subfamily A member 4): DTC
- VDR (vitamin D receptor): DTC
